Organism: Homo sapiens
Source: Probes & Drugs

Targets (7):
- ASIC1 (acid sensing ion channel subunit 1): blocker; biochemical pActivity 5.7
- ASIC2 (acid sensing ion channel subunit 2): blocker; biochemical pActivity 4.5
- ASIC3 (acid sensing ion channel subunit 3): blocker; biochemical pActivity 5.99
- NGFG: biochemical pActivity 6.24
- PLAT (plasminogen activator, tissue type): biochemical pActivity 5.21
- PLAU (plasminogen activator, urokinase): biochemical pActivity 7.32
- PLG (plasminogen): biochemical pActivity 5.88

Compound: A-317567
